Gene set: HP_ABNORMAL_T_CELL_PHYSIOLOGY
Species: Homo sapiens
Database: MSigDB 2026.2.Hs, Human Phenotype Ontology
Description: Abnormal T cell physiology. A functional anomaly of T cells. [https://orcid.org/0000-0002-0736-9199]
Exact source: HP:0011840

Members (98):
- ADA (adenosine deaminase)
- AK2 (adenylate kinase 2)
- ARVCF (ARVCF delta catenin family member)
- BCL11B (BCL11 transcription factor B)
- CARD11 (caspase recruitment domain family member 11)
- CARMIL2 (capping protein regulator and myosin 1 linker 2)
- CASP10 (caspase 10)
- CASP8 (caspase 8)
- CD19 (CD19 molecule)
- CD247 (CD247 molecule)
- CD27 (CD27 molecule)
- CD3D (CD3 delta subunit of T-cell receptor complex)
- CD3E (CD3 epsilon subunit of T-cell receptor complex)
- CD40LG (CD40 ligand)
- CIITA (class II major histocompatibility complex transactivator)
- COG6 (component of oligomeric golgi complex 6)
- COMT (catechol-O-methyltransferase)
- COPG1 (coat protein complex I subunit gamma 1)
- CR2 (complement C3d receptor 2)
- CTPS1 (CTP synthase 1)
- DCLRE1C (DNA cross-link repair 1C)
- DGCR2 (DiGeorge syndrome critical region gene 2)
- DGCR6 (DiGeorge syndrome critical region gene 6)
- DGCR8 (DGCR8 microprocessor complex subunit)
- DOCK2 (dedicator of cytokinesis 2)
- EPG5 (ectopic P-granules 5 autophagy tethering factor)
- ESS2 (ess-2 spliceosome associated protein)
- EXTL3 (exostosin like glycosyltransferase 3)
- FAS (Fas cell surface death receptor)
- FASLG (Fas ligand)
- FOXN1 (forkhead box N1)
- GATA3 (GATA binding protein 3)
- GP1BB (glycoprotein Ib platelet subunit beta)
- HIRA (histone cell cycle regulator)
- HLA-DRB1 (major histocompatibility complex, class II, DR beta 1)
- ICOS (inducible T cell costimulator)
- IKBKB (inhibitor of nuclear factor kappa B kinase subunit beta)
- IKBKG (inhibitor of nuclear factor kappa B kinase regulatory subunit gamma)
- IL2RA (interleukin 2 receptor subunit alpha)
- IL2RG (interleukin 2 receptor subunit gamma)
- IL7R (interleukin 7 receptor)
- ITPR3 (inositol 1,4,5-trisphosphate receptor type 3)
- JAK3 (Janus kinase 3)
- JMJD1C (jumonji domain containing 1C)
- KLHDC8B (kelch domain containing 8B)
- KNSTRN (kinetochore localized astrin (SPAG5) binding protein)
- LAT (linker for activation of T cells)
- LCP2 (lymphocyte cytosolic protein 2)
- LEP (leptin)
- LEPR (leptin receptor)
- LIG1 (DNA ligase 1)
- MAGT1 (magnesium transporter 1)
- MALT1 (MALT1 paracaspase)
- MAN2B2 (mannosidase alpha class 2B member 2)
- MCM10 (minichromosome maintenance 10 replication initiation factor)
- MGAT2 (alpha-1,6-mannosyl-glycoprotein 2-beta-N-acetylglucosaminyltransferase)
- MRTFA (myocardin related transcription factor A)
- MYD88 (MYD88 innate immune signal transduction adaptor)
- NHEJ1 (non-homologous end joining factor 1)
- NRAS (NRAS proto-oncogene, GTPase)
- NSMCE3 (NSE3 component of SMC5/6 complex)
- PGM3 (phosphoglucomutase 3)
- PIK3CD (phosphatidylinositol-4,5-bisphosphate 3-kinase catalytic subunit delta)
- PNP (purine nucleoside phosphorylase)
- PTCRA (pre T cell antigen receptor alpha)
- PTPRC (protein tyrosine phosphatase receptor type C)
- RAB27A (RAB27A, member RAS oncogene family)
- RAC2 (Rac family small GTPase 2)
- RAG1 (recombination activating 1)
- RAG2 (recombination activating 2)
- RASGRP1 (RAS guanyl releasing protein 1)
- RELB (RELB proto-oncogene, NF-kB subunit)
- RFX5 (regulatory factor X5)
- RFXANK (regulatory factor X associated ankyrin containing protein)
- RFXAP (regulatory factor X associated protein)
- RMRP (RNA component of mitochondrial RNA processing endoribonuclease)
- RNF31 (ring finger protein 31)
- RNU4ATAC (RNA, U4atac small nuclear)
- RNU6ATAC (RNA, U6atac small nuclear)
- RREB1 (ras responsive element binding protein 1)
- SEC24C (SEC24 homolog C, COPII component)
- SLC39A4 (solute carrier family 39 member 4)
- SLF2 (SMC5/6 complex localization factor 2)
- SMARCAL1 (SNF2 related chromatin remodeling annealing helicase 1)
- STAT1 (signal transducer and activator of transcription 1)
- SYK (spleen associated tyrosine kinase)
- TBX1 (T-box transcription factor 1)
- TGFB1 (transforming growth factor beta 1)
- TNFRSF13B (TNF receptor superfamily member 13B)
- TNFRSF13C (TNF receptor superfamily member 13C)
- TNFRSF9 (TNF receptor superfamily member 9)
- TOP2B (DNA topoisomerase II beta)
- TTC7A (tetratricopeptide repeat domain 7A)
- UFD1 (ubiquitin recognition factor in ER associated degradation 1)
- UMPS (uridine monophosphate synthetase)
- WAS (WASP actin nucleation promoting factor)
- WIPF1 (WAS/WASL interacting protein family member 1)
- ZAP70 (zeta chain of T cell receptor associated protein kinase 70)
